Set: ZOPICLONE
Species: Homo sapiens
Database: Harmonizome dataset DGIdb Drug Targets 2026
Link: https://dgidb.org/results?searchType=drug&searchTerms=ZOPICLONE
Set type: drug
Association: protein-drug associations by data aggregation and curation
Measurement: association by data aggregation

Genes (10):
TSPO, GABRA3, GABRA2, GABRA5, GABRA1, GABRB3, GABRB1, GABRB2, GABRA4, GABRA6
